Phenotype: protein/peptide distribution: abnormal
Species: Candida albicans SC5314
Database: Candida Genome Database phenotype annotations
Description: The location(s) where the specified protein is found within the cell.

Genes whose perturbation gives this phenotype (30):
- BNI1 (formin): null, homozygous diploid, classical genetics PMID:15914538
- BUD6 (Bud6p): null, homozygous diploid, classical genetics, the Spitzenkorper component Mlc1p is mislocalized to the polarisome PMID:15976451
- CDC10 (septin): null, homozygous diploid, classical genetics, Int1p localization to bud neck is decreased PMID:16858141
- CDC11 (septin): null, homozygous diploid, classical genetics, Int1p localization to bud neck is decreased PMID:16858141
- CMP1 (calcineurin catalytic subunit A): null, homozygous diploid, classical genetics, GFP-PEF1 appears in dispersed puncta rather than strong hyphal tip localization PMID:41920808
- CWR1: reduction of function, homozygous diploid, classical genetics, ltruncation mutant fails to form punctate patches at the PM PMID:39611854
- ECM33 (Ecm33p): null, heterozygous diploid, classical genetics, slight defect in Als1p localization to distinct band at base of hypha PMID:16400176; null, homozygous diploid, classical genetics, defect in Als1p localization to distinct band at base of hypha PMID:16400176
- ERI1: repressible, heterozygous diploid, classical genetics, reduced levels of GPI-anchored cell wall protein Als5p at the cell surface PMID:39119676
- FRP3 (putative ammonium permease): null, homozygous diploid, classical genetics, mutant shows mislocalization of Ato1 and Ato2 away from the plasma membrane PMID:42383011
- GIN4 (protein kinase): null, homozygous diploid, classical genetics, mother-daughter cell bud-neck localization not observed in mutants PMID:20140194; conditional, heterozygous diploid, classical genetics, G1 cells released into the glucose (repressive) medium did not show bud-neck localization of Cdc12-G PMID:22366454
- HHF1 (histone): null, homozygous diploid, classical genetics, a portion of histone H2A is mislocalized to outside the nucleus in the mutant PMID:38000336
- HHT21 (Hht21p): null, homozygous diploid, classical genetics, a portion of histone H2A is mislocalized to outside the nucleus in the mutant PMID:38000336
- INP51 (phosphoinositide 5-phosphatase): null, homozygous diploid, classical genetics, both actin and myosin mislocalize with abnormal PI(4,5)P2 patches PMID:40323423; null, homozygous diploid, classical genetics, active Rho1p mislocalizes with abnormal PI(4,5)P2 patches PMID:40323423
- IPT1 (inositolphosphotransferase): null, homozygous diploid, classical genetics, decreased cell-surface localization of Cdr1p PMID:16246085
- IRS4 (Irs4p): null, homozygous diploid, classical genetics, both actin and myosin mislocalize with abnormal PI(4,5)P2 patches PMID:40323423; null, homozygous diploid, classical genetics, active Rho1p mislocalizes with abnormal PI(4,5)P2 patches PMID:40323423
- KCS1 (inositol polyphosphate kinase): null, homozygous diploid, classical genetics, Atg18p fails to accumulate at the edge of the vacuole in mutant PMID:37913846
- KIN3 (serine/threonine protein kinase): null, homozygous diploid, classical genetics PMID:20140194
- MCP1: null, homozygous diploid, classical genetics, reduced nuclear localization of CAP1 PMID:41606468
- MOB2 (Mob2p): reduction of function, heterozygous diploid, classical genetics PMID:21593210; activation, heterozygous diploid, classical genetics, Kel1p-GFP was disorganized in the filaments during hyphal-growth inducing conditions PMID:21593210; reduction of function, heterozygous diploid, classical genetics, Cbk1p doesn't localize to regions of polarized growth in the mob2 mutant PMID:21593210; 1 more
- MZT1: repressible, homozygous diploid, classical genetics, SPC97 and SPC98 are mislocalized when MZT1 is repressed PMID:27920216
- PFY1 (profilin): null, homozygous diploid, classical genetics, actin appears to be dispersed in mother cell, not formed into tubules directed toward bud PMID:39992147
- PMP3: null, homozygous diploid, classical genetics, Pma1p mislocalized from the PM to the vacuole PMID:39342747
- PMP5: null, homozygous diploid, classical genetics, Pma1p mislocalized from the PM to the vacuole PMID:39342747
- SEC3 (GTP-Rho binding exocyst subunit): null, homozygous diploid, classical genetics, normal polarized distribution of cell polarity regulators Cdc42p, Spa2, Bni1p is not observed PMID:17504812
- SPA2 (Spa2p): null, homozygous diploid, classical genetics, the Spitzenkorper component Mlc1p is mislocalized to the polarisome PMID:15976451
- SPF1 (ion-transporting P-type ATPase): null, homozygous diploid, classical genetics, null mutant shows dissociation of Ist2p from the plasma membrane-ER contact sites PMID:40415905
- SSN3 (cyclin-dependent serine/threonine protein kinase): null, homozygous diploid, classical genetics, shows partial mislocalization to the nucleus PMID:37227051
- TPK2 (cAMP-dependent protein kinase catalytic subunit): null, homozygous diploid, classical genetics, Bcy1p fails to localizae to the vacuolar membrane in the absence of TPK2 PMID:39998251
- VIP1: null, homozygous diploid, classical genetics, Atg18p fails to accumulate at the edge of the vacuole in mutant PMID:37913846
- VPS34 (phosphatidylinositol 3-kinase): null, homozygous diploid, classical genetics, mother-daughter cell bud-neck localization not observed in mutants PMID:20140194
